RFX2 (Homo sapiens): relations recorded in curated interaction databases

RFX2 interacts with C10orf88 (BioGRID) [PMID 33961781]; C1orf94 (BioGRID) [PMID 21516116]; CCL1 (IntAct) [PMID 33179750]; CCL3L1 (IntAct) [PMID 33179750]; CCL3L3 (IntAct) [PMID 33179750]; EPB41L5 (BioGRID) [PMID 33961781]; EYA2 (IntAct/BioGRID) [PMID 32296183]; FAM133A (BioGRID) [PMID 33961781]; FBXL3 (IntAct/BioGRID) [PMID 26186194, 28514442, 33961781]; FOXJ1 (IntAct/BioGRID) [PMID 25609649, 28514442, 32296183, 33961781]; FOXJ2 (IntAct/BioGRID) [PMID 25609649]; FOXN2 (IntAct/BioGRID) [PMID 28514442, 33961781]; FOXN3 (IntAct/BioGRID) [PMID 28514442, 33961781]; FOXN4 (IntAct/BioGRID) [PMID 32296183]; IFNA10 (IntAct) [PMID 33179750]; IFNA17 (IntAct) [PMID 33179750]; IL25 (IntAct) [PMID 33179750]; IL31 (IntAct) [PMID 33179750]; IL36A (IntAct) [PMID 33179750]; LTA (IntAct) [PMID 33179750]; MDFI (IntAct/BioGRID/HPRD) [PMID 16189514]; NFKBID (IntAct/BioGRID) [PMID 32296183]; OCIAD1 (BioGRID) [PMID 33961781]; PIAS2 (IntAct/BioGRID) [PMID 32296183]; RFX1 (HPRD) [PMID 11986307].
RFX2 interacts with RFX3 (BioGRID) [PMID 33961781]; RFX4 (BioGRID/HPRD) [PMID 11682486]; RFX6 (IntAct/BioGRID/HPRD) [PMID 16189514, 32296183]; RRP8 (BioGRID) [PMID 33961781]; SURF6 (BioGRID) [PMID 33961781]; TP53BP1 (IntAct) [PMID 29656893]; TRIM67 (BioGRID) [PMID 36215168]; TTC9C (BioGRID) [PMID 33961781]; YTHDC1 (BioGRID) [PMID 34048709].